Organism: Bos taurus
Source: Gene Ontology annotations
Aspect: molecular function
Evidence codes: IEA electronic annotation; ISS sequence or structural similarity

Genes annotated directly (3):
- ALKBH1 (alkB homolog 1, histone H2A dioxygenase): enables, IEA
- ALKBH7 (alkB homolog 7): enables, IEA; ISS
- FTO (FTO alpha-ketoglutarate dependent dioxygenase): enables, IEA

GO term: tRNA demethylase activity
Catalysis of the removal of a methyl group from one or more positions within a tRNA molecule.
Identifier: GO:1990984
Parent terms: is a oxidative RNA demethylase activity; is a catalytic activity, acting on a tRNA
